# inviable after spore germination, without cell division, with abnormal germ tube morphology

Organism: Schizosaccharomyces pombe
Source: PomBase single-locus phenotype annotations

A phenotype in which a spore germinates to produce a germ tube with abnormal morphology (i.e. size, shape, or structure), and does not go on to form a viable dividing cell.

Genes whose perturbation gives this phenotype (91):
- alg13 (N-acetylglucosaminyldiphosphodolichol N-acetylglucosaminyltransferase Alg13): alg13delta (deletion, microscopy) PMID:23697806
- alp1 (tubulin-specific chaperone cofactor D Alp1): alp1delta (deletion, microscopy) PMID:23697806
- alp21 (tubulin-specific chaperone cofactor E): alp21delta (deletion, microscopy) PMID:23697806
- arc4 (ARP2/3 actin-organizing complex subunit Arc4): arc4delta (deletion, microscopy) PMID:23697806
- arp2 (ARP2/3 actin-organizing complex actin-related protein subunit Arp2): arp2delta (deletion, microscopy) PMID:23697806
- bbl1 (phosphatidate cytidylyltransferase): bbl1delta (deletion, microscopy) PMID:23697806
- bet3 (TRAPP complex subunit Bet3): bet3delta (deletion, microscopy) PMID:23697806
- bir1 (survivin Bir1): bir1delta (deletion, microscopy) PMID:23697806
- bpb1 (zinc finger-splicing factor Bpb1): bpb1delta (deletion, microscopy) PMID:23697806
- cct3 (chaperonin-containing T-complex gamma subunit Cct3): cct3delta (deletion, microscopy) PMID:23697806
- cdc16 (two-component GAP Cdc16): cdc16delta (deletion, microscopy) PMID:23697806
- cdc37 (Hsp90 co-chaperone Cdc37): cdc37delta (deletion, microscopy) PMID:23697806
- cdt1 (DNA replication licensing factor Cdt1): cdt1delta (deletion, microscopy) PMID:23697806
- clc1 (clathrin light chain Clc1): clc1delta (deletion, microscopy) PMID:23697806
- cog6 (COG complex subunit Cog6): cog6delta (deletion, microscopy) PMID:23697806
- cog8 (COG complex subunit Cog8): cog8delta (deletion, microscopy) PMID:23697806
- crb3 (rixosome complex WD repeat subunit Crb3): crb3delta (deletion, microscopy) PMID:23697806
- cut2 (securin cut2): cut2delta (deletion, microscopy) PMID:23697806
- dbp8 (ATP-dependent RNA helicase Dbp8): dbp8delta (deletion, microscopy) PMID:23697806
- epl1 (NuA4 histone acetyltransferase core complex-Piccolo HAT module linker protein Epl1): epl1delta (deletion, microscopy) PMID:23697806
- erg1 (squalene monooxygenase Erg1): erg1delta (deletion, microscopy) PMID:23697806
- erg26 (3 beta-hydroxysteroid dehydrogenase/delta 5-to-4-isomerase): erg26delta (deletion, microscopy) PMID:23697806
- fxn1 (frataxin): fxn1delta (deletion, microscopy) PMID:23697806
- gab1 (Pig-U family GPI transamidase subunit): gab1delta (deletion, microscopy) PMID:23697806
- gna1 (glucosamine-phosphate N-acetyltransferase): gna1delta (deletion, microscopy) PMID:23697806
- gpi1 (phosphatidylinositol N-acetylglucosaminyltransferase): gpi1delta (deletion, microscopy) PMID:23697806
- gpi14 (pig-M family mannosyltransferase): gpi14delta (deletion, microscopy) PMID:23697806
- gpi2 (pig-C family GPI synthesis protein): gpi2delta (deletion, microscopy) PMID:23697806
- gpi3 (pig-A family phosphatidylinositol N-acetylglucosaminyltransferase subunit Gpi3): gpi3delta (deletion, microscopy) PMID:23697806
- gpn2 (GTPase Gpn2): gpn2delta (deletion, microscopy) PMID:23697806
- gtb1 (gamma-tubulin): gtb1delta (deletion, microscopy) PMID:23697806
- gup1 (MBOAT family O-acyltransferase): gup1delta (deletion, microscopy) PMID:23697806
- hca4 (ATP-dependent RNA helicase Hca4): hca4delta (deletion, microscopy) PMID:23697806
- hcs1 (3-hydroxy-3-methylglutaryl-CoA synthase): hcs1delta (deletion, microscopy) PMID:23697806
- ipi1 (rRNA processing protein Ipi1): ipi1delta (deletion, microscopy) PMID:23697806
- lto1 (ribosome biogenesis protein Lto1): lto1delta (deletion, microscopy) PMID:23697806
- mip1 (WD repeat-containing protein): mip1delta (deletion, microscopy) PMID:23697806
- mpg1 (mannose-1-phosphate guanyltransferase Mpg1): mpg1delta (deletion, microscopy) PMID:23697806
- mug160 (ATXN10 family protein): mug160delta (deletion, microscopy) PMID:23697806
- mug84 (pig-P phosphatidylinositol N-acetylglucosaminyltransferase subunit): mug84delta (deletion, microscopy) PMID:23697806
- nar1 (iron hydrogenase): nar1delta (deletion, microscopy) PMID:23697806
- nda2 (tubulin alpha 1): nda2delta (deletion, microscopy) PMID:23697806
- nop4 (RNA-binding protein): nop4delta (deletion, microscopy) PMID:23697806
- nop8 (ribosome biogenesis protein Nop8): nop8delta (deletion, microscopy) PMID:23697806
- npa3 (GTPase npa3): npa3delta (deletion, microscopy) PMID:23697806
- nup189 (nucleoporin Nup98 and Nup96): nup189delta (deletion, microscopy) PMID:23697806
- ost1 (dolichyl-diphosphooligosaccharide--protein glycosyltransferase Ost1): ost1delta (deletion, microscopy) PMID:23697806
- pbn1 (GPI synthesis protein pig-X): pbn1delta (deletion, microscopy) PMID:23697806
- pcp1 (gamma tubulin complex linker, pericentrin/kendrin Pcp1): pcp1delta (deletion, microscopy) PMID:23697806
- peg1 (CLASP family microtubule-associated protein): peg1delta (deletion, microscopy) PMID:23697806
- pga3 (GPI-phospholipase A2 activity regulator): pga3delta (deletion, microscopy) PMID:23697806
- pgi1 (glucose-6-phosphate isomerase): pgi1delta (deletion, microscopy) PMID:23697806
- plp2 (phosducin family protein): plp2delta (deletion, microscopy) PMID:23697806
- pol1 (DNA-directed DNA polymerase alpha catalytic subunit POL1): pol1delta (deletion, microscopy) PMID:23697806
- pre8 (proteasome core particle subunit alpha 2 Pre8): pre8delta (deletion, microscopy) PMID:23697806
- prp39 (U1 snRNP-associated protein Prp39): prp39delta (deletion, microscopy) PMID:23697806
- ptk1 (Fbl-like pantothenate kinase): ptk1delta (deletion, microscopy) PMID:23697806
- rad21 (mitotic cohesin complex non-SMC subunit Rad21): rad21delta (deletion, microscopy) PMID:23697806
- rad4 (BRCT domain protein Rad4): rad4delta (deletion, microscopy) PMID:23697806
- rki1 (ribose 5-phosphate isomerase): rki1delta (deletion, microscopy) PMID:23697806
- rpb4 (DNA-directed RNA polymerase II subunit Rpb4): rpb4delta (deletion, microscopy) PMID:23697806
- rpc11 (DNA-directed RNA polymerase III core subunit Rpc11): rpc11delta (deletion, microscopy) PMID:23697806
- rpc34 (DNA-directed RNA polymerase III complex subunit Rpc34): rpc34delta (deletion, microscopy) PMID:23697806
- rpc37 (DNA-directed RNA polymerase III complex subunit Rpc37): rpc37delta (deletion, microscopy) PMID:23697806
- rpc40 (DNA-directed RNA polymerase I and III subunit Rpc40): rpc40delta (deletion, microscopy) PMID:23697806
- rpc53 (DNA-directed RNA polymerase III complex subunit Rpc53): rpc53delta (deletion, microscopy) PMID:23697806
- rpl402 (60S ribosomal protein uL4): rpl402delta (deletion, microscopy) PMID:23697806
- rpp40 (Rnase P subunit): rpp40delta (deletion, microscopy) PMID:23697806
- rrp15 (rRNA processing protein Rrp15): rrp15delta (deletion, microscopy) PMID:23697806
- sac11 (inositol polyphosphate phosphatase): sac11delta (deletion, microscopy) PMID:23697806
- sap114 (U2 snRNP-associated protein Sap114): sap114delta (deletion, microscopy) PMID:23697806
- scl1 (proteasome core particle subunit alpha 1): scl1delta (deletion, microscopy) PMID:23697806
- sec6 (exocyst complex subunit Exo3): sec6delta (deletion, microscopy) PMID:23697806
- sec8 (exocyst complex subunit Exo4): sec8delta (deletion, microscopy) PMID:23697806
- SPOM_SPAC18B11.11 (GTPase-activating protein): SPAC18B11.11delta (deletion, microscopy) PMID:23697806
- SPOM_SPAC8F11.04 (U3 snoRNP-associated Cic1/Utp30 family protein): SPAC8F11.04delta (deletion, microscopy) PMID:23697806
- sum3 (translation initiation RNA helicase Sum3): sum3delta (deletion, microscopy) PMID:23697806
- taf4 (transcription factor TFIID complex subunit Taf4): taf4delta (deletion, microscopy) PMID:23697806
- tfg2 (transcription factor TFIIF complex beta subunit Tfg2): tfg2delta (deletion, microscopy) PMID:23697806
- tif1 (translation initiation factor eIF4A Tif1): tif1delta (deletion, microscopy) PMID:23697806
- tif45 (translation initiation factor eIF4E tif45): tif45delta (deletion, microscopy) PMID:23697806
- toa1 (transcription factor TFIIA complex large subunit Toa1): toa1delta (deletion, microscopy) PMID:23697806
- top2 (DNA topoisomerase II): top2delta (deletion, microscopy) PMID:23697806
- tpx1 (thioredoxin peroxidase Tpx1): tpx1delta (deletion, microscopy) PMID:23697806
- trs120 (TRAPP complex subunit Trs120): trs120delta (deletion, microscopy) PMID:23697806
- tsc13 (enoyl reductase): tsc13delta (deletion, microscopy) PMID:23697806
- utp18 (putative CGI-48 family protein): utp18delta (deletion, microscopy) PMID:23697806
- utp8 (protein Utp8): utp8delta (deletion, microscopy) PMID:23697806
- vma6 (V-type ATPase V0 subunit d): vma6delta (deletion, microscopy) PMID:23697806
- wbp1 (dolichyl-diphosphooligosaccharide--protein glycotransferase subunit Wbp1): wbp1delta (deletion, microscopy) PMID:23697806
- ysh1 (cleavage and polyadenylation specificity factor complex endoribonuclease subunit Ysh1): ysh1delta (deletion, microscopy) PMID:23697806

Further genes annotated to more specific terms (64):
- adk1 (adenylate kinase Adk1)
- alp6 (gamma tubulin complex GCP3 subunit Alp6)
- bgs1 (primary septum and spore wall linear 1,3-beta-glucan synthase catalytic subunit Bgs1)
- byr4 (two-component GAP Byr4)
- cdc12 (cytokinetic formin Cdc12)
- cdc13 (G2/M B-type cyclin Cdc13)
- cdc14 (SIN component Cdc14)
- cdc2 (cyclin-dependent protein kinase Cdk1/Cdc2)
- cdc20 (DNA polymerase epsilon catalytic subunit Cdc20)
- cdc22 (ribonucleoside reductase large subunit Cdc22)
- cdc45 (DNA replication pre-initiation complex subunit Cdc45)
- cdc6 (DNA-directed DNA polymerase delta Cdc6)
- cdc7 (serine/threonine protein kinase SIN pathway Cdc7)
- cnd2 (condensin complex non-SMC subunit Cnd2)
- cut14 (condensin complex SMC subunit Smc2)
- cut7 (kinesin-5 family plus-end directed microtubule motor, bimC subfamily Cut7)
- cut8 (nuclear proteasome tethering factor Cut8)
- cwf10 (GTPase Cwf10)
- cwf26 (protein Cwf26)
- dbp2 (DEAD-box ATP-dependent RNA helicase DBP2)
- dea2 (adenine deaminase Dea2)
- etd1 (Spg1-binding protein Etd1)
- kms2 (protein Kms2)
- mcm2 (MCM DNA helicase complex subunit Mcm2)
- mob1 (Sid2-Mob1 kinase complex regulatory subunit Mob1)
- mra1 (18S rRNA pseudouridine methyltransferase Mra1)
- mrd1 (RNA-binding protein Mrd1)
- mug135 (protein mug135)
- myo2 (myosin II heavy chain myo2)
- nan1 (U3 snoRNP-associated protein Nan1)
- ntr2 (spliceosome complex disassembly protein Ntr2)
- nuf2 (protein Nuf2)
- pdb1 (pyruvate dehydrogenase e1 component beta subunit Pdb1)
- plo1 (Polo kinase Plo1)
- prp11 (ATP-dependent RNA helicase Prp11)
- prp28 (U5 snRNP-associated protein Prp28)
- psm1 (cohesin subunit Psm1)
- rad15 (transcription factor TFIIH complex subunit Rad15)
- res1 (MBF transcription factor complex subunit Res1)
- rib1 (GTP cyclohydrolase)
- rng2 (IQ motif containing GTPase activating protein)
- rng3 (UCS-domain protein Rng3)
- rpb10 (DNA-directed RNA polymerase subunit Rpb10)
- rpb3 (DNA-directed RNA polymerase II core subunit Rpb3)
- rpn11 (proteasome regulatory particle lid subunit RPN11)
- rpn6 (proteasome regulatory subunit Rpn6)
- rrn5 (RNA polymerase I upstream activation factor complex subunit Rrn5)
- rrp40 (exosome subunit Rrp40)
- rrp46 (exosome subunit Rrp46)
- rtr1 (RNA polymerase II CTD phosphatase Rtr1)
- sap49 (U2 snRNP-associated RNA-binding protein Sap49)
- sbg1 (actinomyosin ring linker protein Sbg1)
- sgd1 (ribosome small subunit biogenesis protein)
- sid2 (serine/threonine protein kinase (NDR family) Sid2)
- sof1 (U3 snoRNP-associated protein Sof1)
- spf30 (splicing factor Spf30)
- spg1 (GTPase Spg1)
- spp2 (DNA primase large subunit Spp2)
- ssr2 (SWI/SNF and RSC complex subunit Ssr2)
- tel2 (TTT co-chaperone complex LRR repeat subunit Tel2)
- tfb1 (transcription factor TFIIH complex subunit Tfb1)
- tfg1 (transcription factor TFIIF complex alpha subunit Tfg1)
- tsr1 (ribosome biogenesis protein Tsr1)
- utp10 (U3 snoRNP-associated protein Utp10)

Identifier: FYPO:0000313
Synonyms: inviable after spore germination, undivided cell with abnormal germ tube morphology; inviable following spore germination, without cell division with abnormal germ tube morphology; inviable germinated spore, without cell division, with abnormal germ tube morphology; lethal after spore germination, without cell division, with abnormal germ tube morphology
Parent terms: is a inviable after spore germination, without cell division
Child terms with annotated genes: inviable after spore germination, without cell division, with elongated germ tube (68)
